# Direct Contact Transmission Infection

Organism: Homo sapiens
Source: DisGeNET, all sources
Class: Disease or Syndrome

Score below 0.1, mostly text-mined (13):
- CD34 (CD34 molecule)
- DEFB1 (defensin beta 1)
- IFNAR1 (interferon alpha and beta receptor subunit 1)
- IL6 (interleukin 6)
- IL7 (interleukin 7)
- ITIH4 (inter-alpha-trypsin inhibitor heavy chain 4)
- MMP1 (matrix metallopeptidase 1)
- SLPI (secretory leukocyte peptidase inhibitor)
- THBS1 (thrombospondin 1)
- B3GAT1 (beta-1,3-glucuronyltransferase 1)
- FOXP3 (forkhead box P3)
- MIR122 (microRNA 122)
- LINC02605 (long independently transcribed non-coding RNA 2605)

UMLS: C1707758
